Organism: Homo sapiens
Source: DGIdb

Targets (9):
- PIK3R5 (phosphoinositide-3-kinase regulatory subunit 5): inhibitor; ChEMBL
- PIK3R1 (phosphoinositide-3-kinase regulatory subunit 1): inhibitor; ChEMBL
- PIK3R3 (phosphoinositide-3-kinase regulatory subunit 3): inhibitor; ChEMBL
- PIK3R2 (phosphoinositide-3-kinase regulatory subunit 2): inhibitor; ChEMBL
- MTOR (mechanistic target of rapamycin kinase): inhibitor; ChEMBL
- PIK3CA (phosphatidylinositol-4,5-bisphosphate 3-kinase catalytic subunit alpha): inhibitor; ChEMBL
- PIK3CD (phosphatidylinositol-4,5-bisphosphate 3-kinase catalytic subunit delta): inhibitor; ChEMBL
- PIK3CB (phosphatidylinositol-4,5-bisphosphate 3-kinase catalytic subunit beta): inhibitor; ChEMBL
- PIK3CG (phosphatidylinositol-4,5-bisphosphate 3-kinase catalytic subunit gamma): inhibitor; ChEMBL

Compound: SF-1126
